# RP11-720L8.1

Organism: Homo sapiens
Source: miEAA, NPInter mature

microRNAs (4):
hsa-miR-224-5p, hsa-miR-378c, hsa-miR-409-5p, hsa-miR-542-3p
